# ENDOV

Organism: Homo sapiens
Source: miEAA, NPInter mature

microRNAs (4):
hsa-miR-374a-3p, hsa-miR-410-3p, hsa-miR-374b-3p, hsa-miR-155-3p
